Organism: Schizosaccharomyces pombe
Source: PomBase single-locus phenotype annotations

Genes whose perturbation gives this phenotype (1):
- fsv1 (SNARE Stx8): stx8-E134A (amino_acid_mutation, Not assayed or wild type, microscopy) PMID:33788833; stx8deltaSN (partial_amino_acid_deletion, Not assayed or wild type, microscopy) PMID:33788833; stx8delta122-151 (partial_amino_acid_deletion, Not assayed or wild type, microscopy) PMID:33788833; 8 more

Phenotype: abnormal protein recycling from late endosome to Golgi
A cellular process phenotype observed in the vegetative growth phase of the life cycle in which the movement of proteins via vesicles from late endosomes to the Golgi is abnormal. This process is normally mediated by the retromer complex.
Identifier: FYPO:0007721
Synonyms: abnormal protein recycling from endosome to Golgi by retromer; abnormal protein recycling from late endosome to Golgi during vegetative growth; abnormal retromer-mediated protein recycling from endosome to Golgi
Parent terms: is a abnormal vesicle-mediated transport during vegetative growth
